pla2g6
Homo sapiens, Harmonizome dataset GeneRIF Biological Term Annotations

phospholipase A2, group VI (cytosolic, calcium-independent). The protein encoded by this gene is an A2 phospholipase, a class of enzyme that catalyzes the release of fatty acids from phospholipids. The encoded protein may play a role in phospholipid remodelling, arachidonic acid release, leukotriene and prostaglandin synthesis, fas-mediated apoptosis, and transmembrane ion flux in glucose-stimulated B-cells. Several transcript variants encoding multiple isoforms have been described, but the full-length nature of only three of them have been determined to date. [provided by RefSeq, Dec 2010] (NCBI Entrez Gene Database, 8398)

Set type: biological term
Association: gene-biological term associations from literature-supported statements describing functions of genes
Measurement: association by literature curation

Genes (4):
ORAI1 PLA2G6 STIM1 TRPM2
